Set: Congenital cataract
Species: Homo sapiens
Database: Enrichr library DisGeNET
Set type: genes associated with a disease
Resource: https://www.disgenet.org

Genes (110):
- CRYBB2 (crystallin beta B2)
- SLC33A1 (solute carrier family 33 member 1)
- ETFDH (electron transfer flavoprotein dehydrogenase)
- RET (ret proto-oncogene)
- MT-CO3 (mitochondrially encoded cytochrome c oxidase III)
- COL18A1 (collagen type XVIII alpha 1 chain)
- WFS1 (wolframin ER transmembrane glycoprotein)
- LOC102724652 (crystallin alpha A2)
- MIP (major intrinsic protein of lens fiber)
- CRYGB (crystallin gamma B)
- ATF6 (activating transcription factor 6)
- HSPA5 (heat shock protein family A (Hsp70) member 5)
- CRYGS (crystallin gamma S)
- HSF4 (heat shock transcription factor 4)
- SORD (sorbitol dehydrogenase)
- EPHA2 (EPH receptor A2)
- CRYGA (crystallin gamma A)
- MT-ND5 (mitochondrially encoded NADH dehydrogenase 5)
- EPG5 (ectopic P-granules 5 autophagy tethering factor)
- GJA8 (gap junction protein alpha 8)
- COL4A5 (collagen type IV alpha 5 chain)
- GFER (growth factor, augmenter of liver regeneration)
- MT-TL1 (mitochondrially encoded tRNA leucine 1 (UUA/G))
- GALK1 (galactokinase 1)
- CRYGC (crystallin gamma C)
- LIM2 (lens intrinsic membrane protein 2)
- ETFA (electron transfer flavoprotein subunit alpha)
- CALM1 (calmodulin 1)
- MAP2K2 (mitogen-activated protein kinase kinase 2)
- SIL1 (SIL1 nucleotide exchange factor)
- MT-CYB (mitochondrially encoded cytochrome b)
- SDHB (succinate dehydrogenase complex iron sulfur subunit B)
- LSS (lanosterol synthase)
- TBC1D20 (TBC1 domain family member 20)
- LONP1 (lon peptidase 1, mitochondrial)
- CRYBA2 (crystallin beta A2)
- GEMIN4 (gem nuclear organelle associated protein 4)
- COL11A1 (collagen type XI alpha 1 chain)
- ERN1 (endoplasmic reticulum to nucleus signaling 1)
- CALM3 (calmodulin 3)
- PAX6 (paired box 6)
- VIM (vimentin)
- MT-TS2 (mitochondrially encoded tRNA serine 2 (AGU/C))
- AGK (acylglycerol kinase)
- HYCC1 (hyccin PI4KA lipid kinase complex subunit 1)
- MIR184 (microRNA 184)
- NECTIN3 (nectin cell adhesion molecule 3)
- VHL (von Hippel-Lindau tumor suppressor)
- RAB18 (RAB18, member RAS oncogene family)
- ATF4 (activating transcription factor 4)
- PEX5 (peroxisomal biogenesis factor 5)
- CRYAB (crystallin alpha B)
- MT-TW (mitochondrially encoded tRNA tryptophan)
- MT-CO2 (mitochondrially encoded cytochrome c oxidase II)
- MT-CO1 (mitochondrially encoded cytochrome c oxidase I)
- PHGDH (phosphoglycerate dehydrogenase)
- PYURF (PIGY upstream open reading frame)
- FYCO1 (FYVE and coiled-coil domain autophagy adaptor 1)
- CRYL1 (crystallin lambda 1)
- MT-TF (mitochondrially encoded tRNA phenylalanine)
- MT-TK (mitochondrially encoded tRNA lysine)
- IL2RG (interleukin 2 receptor subunit gamma)
- CRYBA1 (crystallin beta A1)
- NHS (NHS actin remodeling regulator)
- PIGY (phosphatidylinositol glycan anchor biosynthesis class Y)
- OCRL (OCRL inositol polyphosphate-5-phosphatase)
- BCOR (BCL6 corepressor)
- CALM2 (calmodulin 2)
- GJA3 (gap junction protein alpha 3)
- CRYBA4 (crystallin beta A4)
- FAM111A (FAM111 trypsin like peptidase A)
- PEX7 (peroxisomal biogenesis factor 7)
- TMEM114 (transmembrane protein 114)
- ALDH18A1 (aldehyde dehydrogenase 18 family member A1)
- KIF1B (kinesin family member 1B)
- MSMO1 (methylsterol monooxygenase 1)
- CRYAA (crystallin alpha A)
- MT-TV (mitochondrially encoded tRNA valine)
- MAF (MAF bZIP transcription factor)
- RGS6 (regulator of G protein signaling 6)
- ETFB (electron transfer flavoprotein subunit beta)
- CRYBB1 (crystallin beta B1)
- PITX3 (paired like homeodomain 3)
- CRYBB3 (crystallin beta B3)
- MT-TC (mitochondrially encoded tRNA cysteine)
- IARS2 (isoleucyl-tRNA synthetase 2, mitochondrial)
- STX3 (syntaxin 3)
- FLVCR2 (FLVCR choline and putative heme transporter 2)
- MT-ND1 (mitochondrially encoded NADH dehydrogenase 1)
- MT-TS1 (mitochondrially encoded tRNA serine 1 (UCN))
- PEX11B (peroxisomal biogenesis factor 11 beta)
- EYA1 (EYA transcriptional coactivator and phosphatase 1)
- JAM3 (junctional adhesion molecule 3)
- PXDN (peroxidasin)
- CLRN1 (clarin 1)
- HP (haptoglobin)
- CTDP1 (CTD phosphatase 1)
- SIPA1L3 (signal induced proliferation associated 1 like 3)
- DMD (dystrophin)
- MT-ND6 (mitochondrially encoded NADH dehydrogenase 6)
- BFSP2 (beaded filament structural protein 2)
- CRYGD (crystallin gamma D)
- CAV1 (caveolin 1)
- LEMD2 (LEM domain nuclear envelope protein 2)
- SDHD (succinate dehydrogenase complex subunit D)
- RAB3GAP2 (RAB3 GTPase activating non-catalytic protein subunit 2)
- MYH9 (myosin heavy chain 9)
- MT-TQ (mitochondrially encoded tRNA glutamine)
- GCNT2 (glucosaminyl (N-acetyl) transferase 2 (I blood group))
- RAB3GAP1 (RAB3 GTPase activating protein catalytic subunit 1)
